Organism: Homo sapiens
Source: Gene Ontology annotations
Aspect: molecular function
Evidence codes: IEA electronic annotation; IMP mutant phenotype; ISS sequence or structural similarity

Genes annotated directly (2):
- SLC45A1 (solute carrier family 45 member 1): enables, IMP PMID:28434495; IEA
- SLC45A2 (solute carrier family 45 member 2): enables, ISS; IEA

GO term: D-glucose:proton symporter activity
Enables the transfer of a solute or solutes from one side of a membrane to the other according to the reaction: D-glucose + H+ = D-glucose + H+. Symporter activity enables the active transport of a solute across a membrane by a mechanism whereby two or more species are transported together in the same direction in a tightly coupled process not directly linked to a form of energy other than chemiosmotic energy.
Identifier: GO:0005356
Synonyms: glucose:proton symporter activity; hydrogen:glucose symporter activity
Parent terms: is a hexose:proton symporter activity; is a D-glucose transmembrane transporter activity
